Organism: Homo sapiens
Source: Enrichr library huMAP
Set type: proteins that physically interact with the named protein or belong to its complex
Resource: http://proteincomplexes.org/

Genes (31):
EEF1A1, HNRNPU, NSUN2, RPL10, RPL10A, RPL11, RPL12, RPL13, RPL14, RPL21, RPL22, RPL23A, RPL27, RPL27A, RPL3, RPL30, RPL6, RPL7, RPLP0, RPS14, RPS15, RPS15A, RPS25, RPS3, RPS3A,
RPS4X, RPS7, RPS8, RPS9, TUFM, YBX1

Set: EEF2
